# type 2 neuropeptide Y receptor binding

Organism: Danio rerio
Source: Gene Ontology annotations
Aspect: molecular function
Evidence codes: IDA direct assay; IPI physical interaction

Binding to a type 2 neuropeptide Y receptor.

Genes annotated directly (3):
- pyya (peptide YYa): enables, IDA PMID:16257457; IPI with UniProtKB:Q1ACB0 PMID:16359756; IPI with UniProtKB:Q1ACB1 PMID:16359756
- pyyb (peptide YYb): enables, IPI with UniProtKB:Q1ACB0 PMID:16359756; IPI with UniProtKB:Q1ACB1 PMID:16359756
- npy (neuropeptide Y): enables, IDA PMID:16257457; IPI with UniProtKB:Q1ACB0 PMID:16359756; IPI with UniProtKB:Q1ACB1 PMID:16359756

Identifier: GO:0031843
Parent terms: is a neuropeptide Y receptor binding
